Organism: Homo sapiens
Source: TFLink, small- and large-scale evidence (part 3 of 4)

Targets, continued:
MTFP1, MTFR1, MTFR2, MTG1, MTG2, MTHFD1, MTHFD1L, MTHFD2, MTHFD2L, MTHFR, MTHFS, MTHFSD, MTIF2, MTIF3, MTLN, MTM1, MTMR10, MTMR11, MTMR12, MTMR14, MTMR2, MTMR3, MTMR4, MTMR7, MTMR9,
MTNAP1, MTO1, MTOR, MTPAP, MTPN, MTR, MTRES1, MTREX, MTRF1, MTRF1L, MTRFR, MTRNR2L8, MTRR, MTSS1, MTSS2, MTTP, MTUS1, MTX1, MTX2, MTX3, MUC1, MUC20, MUC3A, MUC4, MUC5B,
MUL1, MUS81, MUTYH, MVB12A, MVB12B, MVD, MVK, MVP, MX1, MXD1, MXD3, MXD4, MXI1, MXRA7, MXRA8, MYADM, MYB, MYBBP1A, MYBL1, MYC, MYCBP, MYCBP2, MYCL, MYCN, MYD88,
MYDGF, MYEOV, MYG1, MYH10, MYH13, MYH6, MYH9, MYL11, MYL12A, MYL12B, MYL2, MYL3, MYL5, MYL6, MYL6B, MYLIP, MYLK, MYLK3, MYMK, MYNN, MYO10, MYO15B, MYO18A, MYO18B, MYO19,
MYO1B, MYO1C, MYO1D, MYO1E, MYO5A, MYO5B, MYO5C, MYO6, MYO7B, MYO9A, MYO9B, MYOF, MYORG, MYPOP, MZF1, MZT1, MZT2A, MZT2B, N4BP2, N4BP2L1, N4BP2L2, N4BP3, NAA10, NAA15, NAA16,
NAA20, NAA25, NAA30, NAA35, NAA38, NAA40, NAA50, NAA60, NAA80, NAAA, NAB2, NABP1, NABP2, NACA, NACC1, NADK, NADK2, NADSYN1, NAE1, NAF1, NAGA, NAGK, NAGLU, NAGPA, NAIF1,
NALF2, NAMPT, NANP, NANS, NAP1L1, NAP1L4, NAPA, NAPB, NAPEPLD, NAPG, NAPRT, NARF, NARS1, NARS2, NASP, NAT1, NAT10, NAT14, NAT8, NAT9, NATD1, NAV2, NAXD, NAXE, NBAS,
NBEA, NBEAL1, NBEAL2, NBL1, NBN, NBPF1, NBPF11, NBPF15, NBPF19, NBPF3, NBPF9, NBR1, NCALD, NCAPD2, NCAPD3, NCAPG, NCAPG2, NCAPH, NCAPH2, NCBP1, NCBP2, NCBP2AS2, NCBP3, NCDN, NCEH1,
NCK1, NCKAP1, NCKAP5, NCKAP5L, NCKIPSD, NCLN, NCOA1, NCOA2, NCOA3, NCOA4, NCOA5, NCOA6, NCOA7, NCOR2, NCR3LG1, NCSTN, NDC80, NDE1, NDEL1, NDFIP1, NDFIP2, NDOR1, NDRG1, NDRG3, NDRG4,
NDST1, NDST2, NDUFA1, NDUFA10, NDUFA11, NDUFA12, NDUFA13, NDUFA2, NDUFA3, NDUFA5, NDUFA6, NDUFA7, NDUFA8, NDUFAB1, NDUFAF1, NDUFAF2, NDUFAF3, NDUFAF4, NDUFAF5, NDUFAF6, NDUFAF7, NDUFAF8, NDUFB1, NDUFB10, NDUFB11,
NDUFB2, NDUFB3, NDUFB5, NDUFB6, NDUFB7, NDUFB8, NDUFB9, NDUFC1, NDUFC2, NDUFC2-KCTD14, NDUFS1, NDUFS2, NDUFS3, NDUFS5, NDUFS6, NDUFS7, NDUFS8, NDUFV1, NDUFV2, NDUFV3, NEBL, NECAB1, NECAB2, NECAB3, NECAP1,
NECAP2, NECTIN1, NECTIN2, NECTIN4, NEDD1, NEDD4, NEDD4L, NEDD8, NEDD8-MDP1, NEDD9, NEGR1, NEIL1, NEIL2, NEIL3, NEK1, NEK10, NEK11, NEK2, NEK3, NEK4, NEK5, NEK6, NEK7, NEK8, NEK9,
NELFA, NELFB, NELFCD, NELFE, NELL2, NEMF, NEMP1, NEMP2, NEO1, NET1, NEU1, NEU3, NEURL1, NEURL1B, NEURL2, NEURL4, NEUROD4, NEUROG3, NF2, NFASC, NFAT5, NFATC1, NFATC2IP, NFATC4, NFE2,
NFE2L1, NFE2L2, NFE2L3, NFIA, NFIB, NFIC, NFIL3, NFIX, NFKB1, NFKB2, NFKBIA, NFKBIB, NFKBID, NFKBIL1, NFKBIZ, NFRKB, NFS1, NFU1, NFX1, NFXL1, NFYA, NFYB, NFYC, NGDN, NGEF,
NGLY1, NGRN, NHEJ1, NHERF1, NHERF2, NHLRC1, NHLRC2, NHLRC3, NHP2, NHS, NHSL1, NHSL3, NIBAN2, NIBAN3, NICN1, NID2, NIF3L1, NIFK, NINJ1, NINJ2, NINL, NIP7, NIPA2, NIPAL1, NIPAL2,
NIPAL3, NIPBL, NIPSNAP1, NIPSNAP2, NIPSNAP3A, NIPSNAP3B, NISCH, NIT1, NIT2, NKAIN1, NKAIN4, NKAP, NKAPD1, NKIRAS1, NKIRAS2, NKPD1, NKRF, NKTR, NKX2-5, NKX3-1, NKX3-2, NLE1, NLGN1, NLGN2, NLK,
NLN, NLRC4, NLRC5, NLRP1, NLRP8, NLRX1, NMB, NMBR, NMD3, NME1, NME2, NME3, NME4, NME6, NME7, NME9, NMNAT1, NMNAT3, NMRAL1, NMRK1, NMT1, NMT2, NNAT, NNMT, NNT,
NOA1, NOAZFP, NOB1, NOC2L, NOC3L, NOC4L, NOCT, NOD1, NOD2, NOG, NOL10, NOL11, NOL12, NOL3, NOL4L, NOL6, NOL7, NOL8, NOL9, NOLC1, NOM1, NOMO1, NOMO2, NOMO3, NOP10,
NOP14, NOP16, NOP2, NOP53, NOP56, NOP58, NOP9, NOPCHAP1, NOS1AP, NOS3, NOSIP, NOSTRIN, NOTCH1, NOTCH2NLA, NOX1, NOX5, NOXA1, NOXO1, NPAS3, NPAS4, NPAT, NPB, NPBWR1, NPC1, NPC1L1,
NPC2, NPDC1, NPHP1, NPHP3, NPHP4, NPHS1, NPIPB2, NPL, NPLOC4, NPM1, NPM3, NPPB, NPPC, NPRL2, NPRL3, NPTN, NPTX1, NPW, NPY1R, NQO1, NQO2, NR0B2, NR1D1, NR1D2, NR1H2,
NR1H3, NR1I2, NR2C1, NR2C2, NR2C2AP, NR2E3, NR2F1, NR2F2, NR2F6, NR3C2, NR4A1, NR4A2, NR4A3, NR5A2, NR6A1, NRAS, NRBF2, NRBP1, NRDC, NRDE2, NREP, NRF1, NRG2, NRG3, NRIP1,
NRL, NRM, NRN1L, NRP1, NRP2, NRROS, NRSN2, NRXN2, NRXN3, NSA2, NSD2, NSD3, NSDHL, NSFL1C, NSG2, NSL1, NSMAF, NSMCE1, NSMCE2, NSMCE3, NSMCE4A, NSMF, NSRP1, NSUN2, NSUN3,
NSUN4, NSUN5, NSUN6, NSUN7, NT5C, NT5C3A, NT5DC1, NT5DC2, NT5DC3, NT5DC4, NT5M, NTAN1, NTAQ1, NTHL1, NTMT1, NTNG2, NTPCR, NTRK1, NTRK2, NTSR2, NUAK2, NUB1, NUBP1, NUBP2, NUBPL,
NUCB1, NUCB2, NUCKS1, NUCLEOLIN, NUDC, NUDCD1, NUDCD2, NUDCD3, NUDT1, NUDT13, NUDT14, NUDT15, NUDT16, NUDT16L1, NUDT17, NUDT18, NUDT19, NUDT2, NUDT21, NUDT22, NUDT3, NUDT4, NUDT4B, NUDT5, NUDT6,
NUDT7, NUDT8, NUDT9, NUF2, NUFIP1, NUFIP2, NUMA1, NUMB, NUMBL, NUP107, NUP133, NUP153, NUP155, NUP160, NUP188, NUP205, NUP214, NUP35, NUP37, NUP42, NUP43, NUP50, NUP54, NUP58, NUP62,
NUP62CL, NUP85, NUP88, NUP93, NUP98, NUS1, NUSAP1, NUTF2, NUTM1, NVL, NWD1, NXF1, NXN, NXNL2, NXPE3, NXPH1, NXT1, NXT2, NYAP1, OAF, OARD1, OAS3, OASL, OAT, OAZ1,
OAZ2, OAZ3, OBI1, OBP2A, OBSCN, OBSCN-AS1, OBSL1, OCA2, OCEL1, OCIAD1, OCIAD2, OCLN, ODAD1, ODAD3, ODAD4, ODC1, ODF2, ODF2L, ODR4, OFD1, OGA, OGDH, OGDHL, OGFOD1, OGFOD2,
OGFOD3, OGFR, OGFRL1, OGG1, OGT, OIP5, OLA1, OLFM1, OLFM2, OLFML2B, OMA1, OOEP, OPA1, OPA3, OPCML, OPHN1, OPLAH, OPN3, OPRL1, OR13F1, OR13J1, OR51B5, OR6J1, OR6T1, OR9A4,
ORAI1, ORAI3, ORC1, ORC2, ORC3, ORC4, ORC5, ORC6, ORMDL1, ORMDL2, ORMDL3, OS9, OSBP, OSBP2, OSBPL10, OSBPL11, OSBPL1A, OSBPL2, OSBPL3, OSBPL5, OSBPL6, OSBPL7, OSBPL8, OSBPL9, OSCAR,
OSCP1, OSER1, OSGEP, OSGEPL1, OSGIN1, OSGIN2, OSMR, OSR2, OST4, OSTC, OSTF1, OSTM1, OTOA, OTOP2, OTUB1, OTUB2, OTUD1, OTUD3, OTUD4, OTUD5, OTUD6B, OTUD7B, OTULIN, OTX1, OVCA2,
OVOL2, OXA1L, OXCT1, OXLD1, OXNAD1, OXR1, OXSM, OXSR1, P2RX4, P2RX6, P2RX7, P2RY2, P2RY8, P3H1, P3H2, P3H3, P3H4, P4HA1, P4HA2, P4HB, P4HTM, PA2G4, PAAF1, PAAT, PABIR1,
PABIR2, PABIR3, PABPC1, PABPC1L, PABPC4, PABPN1, PACC1, PACRG, PACRGL, PACS2, PACSIN1, PACSIN2, PADI2, PADI4, PAF1, PAFAH1B1, PAFAH1B2, PAFAH1B3, PAFAH2, PAG1, PAGE5, PAGR1, PAICS, PAIP1, PAIP2,
PAIP2B, PAK1, PAK1IP1, PAK2, PAK4, PAK6, PALB2, PALD1, PALM2AKAP2, PALM3, PALS1, PALS2, PAM16, PAN2, PAN3, PANK1, PANK2, PANK3, PANK4, PANO1, PANX1, PANX2, PAOX, PAPOLA, PAPOLG,
PAPSS1, PAPSS2, PAQR3, PAQR4, PAQR5, PARD3, PARD3B, PARD6A, PARD6B, PARG, PARK7, PARL, PARN, PARP1, PARP10, PARP11, PARP12, PARP16, PARP2, PARP3, PARP4, PARP6, PARP9, PARPBP, PARS2,
PARVA, PARVB, PARVG, PASD1, PASK, PATJ, PATL1, PATL2, PATZ1, PAWR, PAX5, PAX6, PAX8, PAX9, PAXBP1, PAXIP1, PAXX, PBK, PBLD, PBRM1, PBX1, PBX2, PBX3, PBX4, PBXIP1,
PC, PCBD2, PCBP1, PCBP2, PCBP3, PCBP4, PCCA, PCCB, PCDH1, PCDH12, PCDH15, PCDH8, PCDH9, PCDHAC2, PCDHGB1, PCDHGC3, PCED1A, PCED1B, PCF11, PCGF1, PCGF2, PCGF3, PCGF5, PCGF6, PCID2,
PCIF1, PCK1, PCK2, PCLAF, PCLO, PCM1, PCMT1, PCMTD1, PCMTD2, PCNA, PCNP, PCNT, PCNX1, PCNX3, PCNX4, PCOLCE, PCOLCE2, PCSK2, PCSK4, PCSK5, PCSK7, PCSK9, PCTP, PCYOX1L, PCYT1A,
PCYT2, PDAP1, PDCD1, PDCD10, PDCD11, PDCD2, PDCD2L, PDCD4, PDCD5, PDCD6, PDCD6IP, PDCD7, PDCL, PDCL3, PDE11A, PDE12, PDE2A, PDE3B, PDE4A, PDE4B, PDE4C, PDE4D, PDE4DIP, PDE5A, PDE6D,
PDE7A, PDE7B, PDE8A, PDF, PDGFB, PDGFRB, PDHA1, PDHB, PDHX, PDIA2, PDIA3, PDIA4, PDIA5, PDIA6, PDIK1L, PDK1, PDK2, PDK3, PDK4, PDLIM1, PDLIM4, PDLIM5, PDLIM7, PDP1, PDP2,
PDPK1, PDPR, PDRG1, PDS5A, PDS5B, PDSS1, PDSS2, PDXDC1, PDXK, PDXP, PDZD11, PDZD2, PDZD7, PDZD8, PDZD9, PDZRN3, PEAK1, PEAK3, PEBP1, PEBP4, PEDS1, PEDS1-UBE2V1, PEF1, PEG3, PELI1,
PELI3, PELP1, PEMT, PEPD, PER1, PER2, PER3, PERCC1, PERM1, PERP, PES1, PET100, PET117, PEX1, PEX10, PEX11A, PEX11B, PEX12, PEX13, PEX14, PEX16, PEX19, PEX2, PEX26, PEX3,
PEX39, PEX5L, PEX6, PEX7, PFAS, PFDN1, PFDN2, PFDN4, PFDN5, PFDN6, PFKFB1, PFKFB2, PFKFB3, PFKFB4, PFKL, PFKM, PFKP, PFN1, PFN2, PFN3, PFN4, PGAM1, PGAM5, PGAP2, PGAP3,
PGAP4, PGAP6, PGBD2, PGBD3, PGBD4, PGBD5, PGCKA1, PGD, PGGHG, PGGT1B, PGK1, PGLS, PGM2, PGM2L1, PGM3, PGP, PGPEP1, PGR, PGRMC2, PGS1, PHACTR1, PHACTR2, PHACTR4, PHAF1, PHB1,
PHB2, PHC2, PHC3, PHETA1, PHF1, PHF10, PHF11, PHF12, PHF13, PHF14, PHF19, PHF20, PHF20L1, PHF21A, PHF23, PHF3, PHF5A, PHF6, PHF7, PHF8, PHGDH, PHIP, PHKA1, PHKA2, PHKB,
PHKG2, PHLDA1, PHLDA2, PHLDA3, PHLDB1, PHLPP1, PHLPP2, PHOSPHO1, PHOSPHO2, PHOX2A, PHPT1, PHRF1, PHTF1, PHTF2, PHYH, PHYHIP, PHYKPL, PI16, PI4K2A, PI4K2B, PI4KA, PI4KB, PIAS1, PIAS3, PIAS4,
PIBF1, PICALM, PICK1, PIDD1, PIERCE1, PIERCE2, PIEZO1, PIF1, PIGA, PIGB, PIGBOS1, PIGC, PIGF, PIGG, PIGH, PIGK, PIGL, PIGM, PIGN, PIGO, PIGP, PIGS, PIGT, PIGU, PIGV,
PIGW, PIGX, PIGY, PIGZ, PIH1D1, PIH1D2, PIK3AP1, PIK3C2A, PIK3C2B, PIK3C3, PIK3CA, PIK3CD, PIK3IP1, PIK3R1, PIK3R2, PIK3R3, PIK3R4, PIKFYVE, PIM1, PIM2, PIM3, PIMREG, PIN1, PIN4, PINK1,
PINLYP, PINX1, PIP4K2B, PIP4K2C, PIP4P1, PIP5K1A, PIP5K1B, PIP5K1C, PIP5KL1, PIPOX, PIR, PISD, PITHD1, PITPNA, PITPNB, PITPNC1, PITPNM1, PITPNM2, PITRM1, PITX1, PITX2, PITX3, PIWIL2, PIWIL4, PJA2,
PJVK, PKD1, PKD1L2, PKIB, PKIG, PKLR, PKM, PKMYT1, PKN2, PKN3, PKNOX1, PKNOX2, PKP2, PKP3, PKP4, PLA2G12A, PLA2G15, PLA2G4A, PLA2G4C, PLA2G4E, PLA2G4F, PLA2G6, PLAA, PLAAT3, PLAC8,
PLAG1, PLAGL1, PLAGL2, PLAU, PLAUR, PLBD1, PLBD2, PLCB1, PLCB2, PLCB4, PLCD1, PLCD3, PLCG1, PLCG2, PLCH1, PLCL1, PLCXD1, PLCXD2, PLD1, PLD3, PLD6, PLEC, PLEK2, PLEKHA1, PLEKHA3,
PLEKHA4, PLEKHA6, PLEKHA7, PLEKHA8, PLEKHB1, PLEKHB2, PLEKHF2, PLEKHG2, PLEKHG3, PLEKHG4, PLEKHG5, PLEKHH1, PLEKHH2, PLEKHH3, PLEKHJ1, PLEKHM1, PLEKHM3, PLEKHN1, PLGRKT, PLIN2, PLIN3, PLIN4, PLIN5, PLK1, PLK2,
PLK3, PLK4, PLK5, PLOD1, PLOD3, PLP2, PLPBP, PLPP1, PLPP5, PLPP6, PLRG1, PLS1, PLSCR1, PLSCR3, PLSCR4, PLTP, PLXDC1, PLXDC2, PLXNA3, PLXNA4, PLXNB1, PLXNB2, PLXNB3, PLXND1, PM20D2,
PMAIP1, PMEL, PMF1, PML, PMM1, PMM2, PMP22, PMPCA, PMPCB, PMS1, PMS2, PMVK, PNCK, PNISR, PNKD, PNKP, PNMA1, PNMA8A, PNMT, PNN, PNO1, PNP, PNPLA2, PNPLA3, PNPLA4,
PNPLA6, PNPLA7, PNPLA8, PNPO, PNPT1, PNRC1, PNRC2, POC1A, POC1B, POC1B-GALNT4, POC5, PODNL1, POF1B, POFUT1, POFUT2, POFUT4, POGK, POGLUT1, POGLUT2, POGZ, POLA1, POLA2, POLB, POLD1, POLD2,
POLD3, POLD4, POLDIP2, POLDIP3, POLE, POLE2, POLE3, POLE4, POLG, POLG2, POLH, POLI, POLK, POLL, POLM, POLN, POLQ, POLR1A, POLR1B, POLR1C, POLR1D, POLR1E, POLR1F, POLR1G, POLR1H,
POLR2A, POLR2B, POLR2C, POLR2D, POLR2E, POLR2G, POLR2H, POLR2I, POLR2J, POLR2J2, POLR2J3, POLR2K, POLR2L, POLR2M, POLR3A, POLR3B, POLR3C, POLR3D, POLR3E, POLR3F, POLR3G, POLR3GL, POLR3H, POLR3K, POLRMT,
POM121, POM121C, POMGNT2, POMP, POMT1, POMT2, POMZP3, PON2, POP1, POP4, POP5, POP7, POPDC2, POPDC3, POR, PORCN, POT1, POTEF, POU2AF1, POU2F1, POU2F2, POU2F3, POU3F1, POU3F2, POU4F1,
POU5F1, POU6F1, PPA1, PPA2, PPAN, PPARA, PPARD, PPARGC1A, PPARGC1B, PPAT, PPCDC, PPCS, PPDPF, PPFIA1, PPFIA3, PPFIA4, PPFIBP1, PPHLN1, PPIA, PPIB, PPIC, PPID, PPIE, PPIF, PPIG,
PPIH, PPIL2, PPIL3, PPIL4, PPIL6, PPIP5K2, PPM1A, PPM1B, PPM1D, PPM1E, PPM1F, PPM1G, PPM1H, PPM1J, PPM1K, PPM1L, PPM1N, PPME1, PPOX, PPP1CA, PPP1CB, PPP1R10, PPP1R11, PPP1R12A, PPP1R12B,
PPP1R12C, PPP1R13B, PPP1R13L, PPP1R14B, PPP1R15A, PPP1R15B, PPP1R16A, PPP1R17, PPP1R18, PPP1R1B, PPP1R2, PPP1R21, PPP1R26, PPP1R35, PPP1R37, PPP1R3B, PPP1R3C, PPP1R3D, PPP1R3E, PPP1R3F, PPP1R3G, PPP1R7, PPP1R8, PPP1R9B, PPP2CA,
PPP2CB, PPP2R1A, PPP2R1B, PPP2R2C, PPP2R2D, PPP2R3A, PPP2R3B, PPP2R3C, PPP2R5A, PPP2R5B, PPP2R5C, PPP2R5D, PPP2R5E, PPP3CA, PPP3CB, PPP3CC, PPP3R1, PPP4C, PPP4R1, PPP4R2, PPP4R3A, PPP4R3B, PPP5C, PPP5D1P, PPP6C,
PPP6R1, PPP6R2, PPP6R3, PPRC1, PPT1, PPT2, PPTC7, PPWD1, PQBP1, PRADC1, PRAF2, PRAG1, PRAME, PRC1, PRCC, PRCP, PRDM1, PRDM10, PRDM11, PRDM15, PRDM4, PRDM8, PRDX1, PRDX2, PRDX3,
PRDX4, PRDX5, PRDX6, PREB, PRELID1, PRELID2, PRELID3A, PRELID3B, PREP, PREPL, PREX1, PRH1, PRICKLE1, PRICKLE3, PRICKLE4, PRIM1, PRIM2, PRIMA1, PRKAA1, PRKAB1, PRKAB2, PRKACA, PRKACB, PRKAG1, PRKAG2,
PRKAR1A, PRKAR1B, PRKAR2A, PRKAR2B, PRKCA, PRKCD, PRKCE, PRKCG, PRKCH, PRKCI, PRKCQ, PRKCSH, PRKCZ, PRKD1, PRKD2, PRKD3, PRKDC, PRKG2, PRKN, PRKRA, PRKRIP1, PRKX, PRLR, PRMT1, PRMT2,
PRMT2IP, PRMT3, PRMT5, PRMT6, PRMT7, PRMT9, PRNP, PROC, PROCA1, PROCR, PRODH2, PROKR1, PROM2, PRORP, PROSER1, PROSER2, PROSER3, PRP4K, PRPF18, PRPF19, PRPF3, PRPF31, PRPF38A, PRPF38B, PRPF39,
PRPF4, PRPF40A, PRPF40B, PRPF6, PRPF8, PRPS1, PRPSAP1, PRPSAP2, PRR11, PRR12, PRR13, PRR14, PRR14L, PRR15, PRR15L, PRR18, PRR19, PRR29, PRR3, PRR4, PRR5, PRR5-ARHGAP8, PRR7, PRRC1, PRRC2A,
PRRC2B, PRRC2C, PRRG2, PRRG4, PRRT1, PRRT1B, PRRT2, PRRT3, PRRT4, PRSS16, PRSS21, PRSS22, PRSS27, PRSS38, PRSS57, PRSS8, PRTFDC1, PRTG, PRUNE1, PRUNE2, PRXL2A, PRXL2B, PRXL2C, PSAP, PSAT1,
PSCA, PSD, PSD3, PSD4, PSEN1, PSEN2, PSENEN, PSG11, PSG4, PSG6, PSG7, PSIP1, PSKH1, PSMA1, PSMA2, PSMA3, PSMA4, PSMA5, PSMA6, PSMA7, PSMB1, PSMB10, PSMB2, PSMB3, PSMB4,
PSMB5, PSMB6, PSMB7, PSMB8, PSMB9, PSMC1, PSMC2, PSMC3, PSMC3IP, PSMC4, PSMC5, PSMC6, PSMD1, PSMD10, PSMD11, PSMD12, PSMD13, PSMD14, PSMD2, PSMD3, PSMD4, PSMD5, PSMD6, PSMD7, PSMD8,
PSMD9, PSME1, PSME2, PSME3, PSME3IP1, PSME4, PSMF1, PSMG1, PSMG2, PSMG3, PSMG4, PSPC1, PSPH, PSRC1, PSTK, PSTPIP1, PSTPIP2, PTAFR, PTAR1, PTBP1, PTBP2, PTBP3, PTCD1, PTCD2, PTCD3,
PTCH1, PTCH2, PTCHD3, PTDSS1, PTDSS2, PTEN, PTER, PTGDR2, PTGER2, PTGER3, PTGES2, PTGES3, PTGES3L, PTGFRN, PTGR1, PTGR2, PTH1R, PTK2, PTK2B, PTK6, PTK7, PTMA, PTMS, PTOV1, PTP4A1,
PTP4A2, PTPA, PTPDC1, PTPMT1, PTPN1, PTPN11, PTPN12, PTPN13, PTPN14, PTPN18, PTPN2, PTPN21, PTPN23, PTPN3, PTPN4, PTPN6, PTPN7, PTPN9, PTPRA, PTPRD, PTPRE, PTPRF, PTPRG, PTPRH, PTPRK,
PTPRN, PTPRO, PTPRS, PTPRT, PTRH1, PTRH2, PTRHD1, PTS, PTTG1, PTTG1IP, PUDP, PUF60, PUM1, PUM2, PUM3, PURA, PURB, PURG, PUS1, PUS10, PUS3, PUS7, PUS7L, PUSL1, PWP1,
PWWP2A, PWWP3A, PXK, PXMP2, PXMP4, PXN, PXT1, PXYLP1, PYCR1, PYCR2, PYCR3, PYGB, PYGL, PYGO2, PYM1, PYROXD1, PYROXD2, PYURF, QARS1, QKI, QNG1, QPCTL, QRFP, QRICH1, QRSL1,
QSER1, QSOX2, QTGAL, QTMAN, QTRT1, QTRT2, R3HCC1, R3HCC1L, R3HDM1, R3HDM2, RAB10, RAB11A, RAB11B, RAB11FIP1, RAB11FIP2, RAB11FIP3, RAB11FIP4, RAB11FIP5, RAB13, RAB14, RAB17, RAB18, RAB19, RAB1A, RAB1B,
RAB21, RAB22A, RAB23, RAB24, RAB25, RAB26, RAB27A, RAB28, RAB29, RAB2A, RAB2B, RAB30, RAB31, RAB32, RAB33B, RAB34, RAB35, RAB36, RAB37, RAB39A, RAB39B, RAB3A, RAB3C, RAB3D, RAB3GAP2,
RAB3IL1, RAB3IP, RAB40B, RAB40C, RAB4A, RAB4B, RAB5A, RAB5B, RAB5C, RAB5IF, RAB6A, RAB6B, RAB7A, RAB7B, RAB8A, RAB8B, RAB9A, RABAC1, RABEP1, RABEP2, RABEPK, RABGAP1, RABGAP1L, RABGEF1, RABGGTA,
RABGGTB, RABIF, RABL2A, RABL2B, RABL3, RABL6, RAC1, RAC2, RAC3, RACGAP1, RACK1, RAD1, RAD17, RAD18, RAD21, RAD23A, RAD23B, RAD50, RAD51, RAD51AP1, RAD51B, RAD51C, RAD51D, RAD52, RAD54B,
RAD54L, RAD54L2, RAD9A, RAD9B, RADIL, RAE1, RAET1E, RAET1G, RAET1L, RAF1, RAG1, RAI14, RALA, RALB, RALBP1, RALGAPA1, RALGAPA2, RALGAPB, RALGDS, RALGPS1, RALGPS2, RALY, RAMAC, RAMP3, RAN,
RANBP1, RANBP10, RANBP2, RANBP3, RANBP6, RANBP9, RANGAP1, RANGRF, RAP1B, RAP1GAP, RAP1GAP2, RAP1GDS1, RAP2A, RAP2B, RAP2C, RAPGEF2, RAPGEF3, RAPGEF6, RAPGEFL1, RARA, RARG, RARS1, RARS2, RASA1, RASA4,
RASAL1, RASAL2, RASD2, RASEF, RASGEF1A, RASGEF1B, RASGEF1C, RASGRF1, RASGRP1, RASGRP2, RASGRP4, RASIP1, RASL11B, RASSF1, RASSF10, RASSF2, RASSF4, RASSF5, RASSF6, RASSF7, RASSF8, RAVER1, RB1, RB1CC1, RBAK,
RBAK-RBAKDN, RBBP4, RBBP5, RBBP6, RBBP7, RBBP8, RBBP8NL, RBBP9, RBCK1, RBFA, RBFOX2, RBFOX3, RBIS, RBKS, RBL1, RBL2, RBM10, RBM11, RBM12, RBM12B, RBM14, RBM15, RBM15B, RBM17, RBM18,
RBM19, RBM22, RBM23, RBM25, RBM26, RBM27, RBM28, RBM3, RBM33, RBM34, RBM38, RBM39, RBM4, RBM41, RBM42, RBM43, RBM45, RBM47, RBM48, RBM4B, RBM5, RBM6, RBM7, RBM8A, RBMX,
RBMXL1, RBP5, RBPJ, RBPMS, RBSN, RBX1, RC3H1, RC3H2, RCAN1, RCAN3, RCBTB1, RCBTB2, RCC1, RCC1L, RCC2, RCCD1, RCE1, RCHY1, RCL1, RCN1, RCN2, RCN3, RCOR1, RCOR3, RCVRN,
RDH10, RDH11, RDH12, RDH13, RDH14, RDM1, RECQL, RECQL4, RECQL5, REEP1, REEP4, REEP5, REEP6, REL, RELA, RELB, RELCH, RELL1, RELL2, RELN, RELT, RENBP, REPIN1, REPS1, REPS2,
RER1, RERE, RESF1, RESP18, REST, RETREG1, RETREG2, RETREG3, RETSAT, REV1, REV3L, REX1BD, REXO1, REXO2, REXO4, REXO5, RFC1, RFC2, RFC3, RFC4, RFC5, RFESD, RFFL, RFK, RFLNA,
RFNG, RFT1, RFWD3, RFX1, RFX2, RFX3, RFX4, RFX5, RFXANK, RFXAP, RGCC, RGL1, RGL2, RGMA, RGP1, RGS10, RGS12, RGS14, RGS16, RGS19, RGS2, RGS20, RGS5, RGS6, RGS9,
RGS9BP, RHAG, RHBDD1, RHBDD2, RHBDD3, RHBDF1, RHBDF2, RHBDL1, RHBDL3, RHBG, RHCE, RHCG, RHEB, RHEBL1, RHEX, RHNO1, RHOA, RHOB, RHOBTB1, RHOBTB2, RHOBTB3, RHOC, RHOD, RHOF, RHOG,
RHOH, RHOJ, RHOQ, RHOT1, RHOT2, RHOU, RHOV, RHPN1, RHPN2, RIBC1, RIBC2, RIC1, RIC8A, RIC8B, RICTOR, RIDA, RIF1, RIGI, RILP, RILPL2, RIMBP2, RIMBP3, RIMKLB, RIMOC1, RIMS2,
RIN1, RIN2, RING1, RINL, RINT1, RIOK1, RIOK2, RIOK3, RIOX1, RIOX2, RIPK1, RIPK2, RIPK4, RIPOR3, RIT1, RITA1, RLF, RLIG1, RLIM, RMC1, RMDN1, RMDN3, RMI1, RMI2, RMND1,
RMND5A, RMND5B, RMP64, RNASE11, RNASE4, RNASEH1, RNASEH2A, RNASEH2B, RNASEH2C, RNASEK, RNASEK-C17orf49, RNASEL, RNASET2, RND1, RND2, RND3, RNF10, RNF103, RNF11, RNF111, RNF113A, RNF114, RNF115, RNF121, RNF123,
RNF125, RNF126, RNF13, RNF130, RNF138, RNF139, RNF14, RNF141, RNF144B, RNF145, RNF146, RNF149, RNF150, RNF151, RNF157, RNF166, RNF167, RNF168, RNF169, RNF170, RNF181, RNF182, RNF183, RNF185, RNF187,
RNF19A, RNF19B, RNF2, RNF20, RNF207, RNF208, RNF213, RNF214, RNF215, RNF216, RNF217, RNF220, RNF222, RNF223, RNF224, RNF225, RNF227, RNF25, RNF26, RNF31, RNF32, RNF34, RNF38, RNF39, RNF4,
RNF40, RNF41, RNF43, RNF44, RNF5, RNF6, RNF7, RNF8, RNFT1, RNFT2, RNGTT, RNH1, RNMT, RNPC3, RNPEPL1, RNPS1, RO60, ROBO3, ROCK1, ROGDI, ROM1, ROMO1, ROPN1L, RORA, RORC,
RP2, RP9, RPA1, RPA2, RPA3, RPAIN, RPAP1, RPAP2, RPAP3, RPE, RPF1, RPF2, RPGR, RPGRIP1L, RPIA, RPL10, RPL10A, RPL11, RPL12, RPL13, RPL13A, RPL14, RPL15, RPL17, RPL17-C18orf32,
RPL18, RPL18A, RPL19, RPL21, RPL22, RPL22L1, RPL23, RPL23A, RPL24, RPL26, RPL26L1, RPL27, RPL27A, RPL28, RPL29, RPL3, RPL30, RPL32, RPL34, RPL35, RPL35A, RPL36, RPL36A, RPL36A-HNRNPH2, RPL36AL,
RPL37, RPL37A, RPL38, RPL39, RPL39L, RPL3L, RPL4, RPL41, RPL5, RPL6, RPL7, RPL7A, RPL7L1, RPL8, RPL9, RPLP0, RPLP1, RPLP2, RPN1, RPN2, RPP14, RPP21, RPP25L, RPP38, RPP40,
RPRD1A, RPRD1B, RPRD2, RPRM, RPS10, RPS10-NUDT3, RPS11, RPS12, RPS13, RPS14, RPS15, RPS15A, RPS16, RPS17, RPS18, RPS19, RPS19BP1, RPS2, RPS20, RPS21, RPS23, RPS24, RPS25, RPS26, RPS27,
RPS27A, RPS27L, RPS28, RPS29, RPS3, RPS3A, RPS4Y1, RPS5, RPS6, RPS6KA1, RPS6KA2, RPS6KA3, RPS6KA4, RPS6KA5, RPS6KB1, RPS6KB2, RPS6KC1, RPS6KL1, RPS7, RPS8, RPS9, RPSA, RPTOR, RPUSD1, RPUSD2,
RPUSD3, RPUSD4, RRAGA, RRAGB, RRAGC, RRAGD, RRAS, RRAS2, RRBP1, RREB1, RRM1, RRM2, RRM2B, RRN3, RRP1, RRP12, RRP15, RRP1B, RRP36, RRP8, RRP9, RRS1, RSAD1, RSBN1, RSBN1L,
RSF1, RSL1D1, RSL24D1, RSPH1, RSPH14, RSPH3, RSPH6A, RSPRY1, RSRC1, RSRC2, RSRP1, RSU1, RTCA, RTCB, RTEL1, RTEL1-TNFRSF6B, RTF1, RTF2, RTKN, RTKN2, RTL10, RTL5, RTL8A, RTL8C, RTN2,
RTN3, RTN4, RTN4IP1, RTN4RL1, RTN4RL2, RTP1, RTRAF, RTTN, RUBCN, RUFY1, RUMY1, RUMY2, RUNDC1, RUNDC3A, RUNDC3B, RUNX1, RUNX1T1, RUSC1, RUSC2, RUSF1, RUVBL1, RUVBL2, RWDD1, RWDD2A, RWDD2B,
RWDD3, RXRB, RYBP, RYK, RYR1, RYR3, S100A1, S100A10, S100A11, S100A13, S100A14, S100A16, S100A2, S100A7P3, S100P, S100PBP, S100Z, S1PR2, SAAL1, SAC3D1, SACK1A, SACK1B, SACK1D, SACK1E, SACK1F,
SACK1G, SACK1H, SACM1L, SAE1, SAFB, SAFB2, SAMD10, SAMD11, SAMD12, SAMD13, SAMD4A, SAMD4B, SAMD5, SAMHD1, SAMM50, SAMSN1, SAMTOR, SANBR, SAP130, SAP18, SAP30, SAP30BP, SAP30L, SAPCD2, SAR1A,
SAR1B, SARAF, SARM1, SARNP, SARS1, SARS2, SART1, SART3, SASH1, SASS6, SAT1, SAT2, SATB1, SATB2, SAV1, SAXO1, SAXO2, SAXO4, SAXO5, SAXO6, SAYSD1, SBDS, SBF2, SBNO1, SBNO2,
SC5D, SCAF1, SCAF11, SCAF4, SCAF8, SCAI, SCAMP1, SCAMP2, SCAMP3, SCAMP4, SCAMP5, SCAND1, SCAND3, SCAP, SCAPER, SCARB1, SCARB2, SCARF2, SCCPDH, SCD, SCD5, SCFD1, SCFD2, SCG3, SCGB1D2,
SCGB2B2, SCIN, SCLT1, SCLY, SCMH1, SCML1, SCML4, SCN4A, SCN5A, SCN9A, SCNM1, SCNN1A, SCNN1D, SCO1, SCO2, SCOC, SCP2, SCRIB, SCRN2, SCRN3, SCRT1, SCRT2, SCUBE2, SCYL1, SCYL2,
SCYL3, SDAD1, SDC1, SDC3, SDCBP2, SDCCAG8, SDE2, SDF2, SDF2L1, SDF4, SDHA, SDHAF1, SDHAF2, SDHAF3, SDHAF4, SDHB, SDHC, SDHD, SDK1, SDK2, SDR16C5, SDR39U1, SDS, SDSL, SEC11A,
SEC11C, SEC13, SEC14L1, SEC14L5, SEC16A, SEC22A, SEC22B, SEC22C, SEC23A, SEC23B, SEC23IP, SEC24A, SEC24B, SEC24C, SEC24D, SEC31A, SEC61A1, SEC61A2, SEC61B, SEC61G, SEC62, SEC63, SECISBP2, SECISBP2L, SECTM1,
SEH1L, SEL1L, SEL1L2, SEL1L3, SELENBP1, SELENOF, SELENOH, SELENOK, SELENOM, SELENOO, SELENOP, SELENOS, SELENOW, SELPLG, SEM1, SEMA3B, SEMA3E, SEMA4A, SEMA4B, SEMA4C, SEMA4D, SEMA4F, SEMA5A, SEMA6C, SEMA7A,
SENP1, SENP2, SENP3, SENP3-EIF4A1, SENP5, SENP6, SENP7, SENP8, SEPHS1, SEPHS2, SEPSECS, SEPTIN1, SEPTIN10, SEPTIN11, SEPTIN12, SEPTIN2, SEPTIN5, SEPTIN6, SEPTIN7, SEPTIN9, SERAC1, SERBP1, SERF2, SERGEF, SERHL2,
SERINC1, SERINC3, SERINC4, SERINC5, SERP1, SERPINA1, SERPINA11, SERPINA3, SERPINB1, SERPINB5, SERPINB6, SERPINB7, SERPINB8, SERPINB9, SERPINE1, SERPINE2, SERPINE3, SERPINI1, SERTAD1, SERTAD2, SERTAD3, SESN1, SESN2, SESN3, SET,
SETD1A, SETD1B, SETD2, SETD3, SETD4, SETD5, SETD6, SETD7, SETD9, SETDB1, SETDB2, SETMAR, SETX, SEZ6, SEZ6L2, SF1, SF3A1, SF3A2, SF3A3, SF3B1, SF3B2, SF3B3, SF3B4, SF3B5, SF3B6,
SFI1, SFMBT2, SFN, SFPQ, SFR1, SFSWAP, SFT2D1, SFT2D2, SFT2D3, SFTPC, SFXN2, SFXN3, SFXN4, SFXN5, SGCE, SGF29, SGK2, SGK3, SGMS1, SGMS2, SGO1, SGO2, SGPL1, SGPP1, SGSM2,
SGSM3, SGTA, SGTB, SH2B1, SH2B2, SH2B3, SH2D2A, SH2D3A, SH2D3C, SH2D4A, SH2D4B, SH2D5, SH2D6, SH3BGR, SH3BGRL2, SH3BGRL3, SH3BP1, SH3BP2, SH3BP5L, SH3D19, SH3GL1, SH3GL3, SH3GLB1, SH3GLB2, SH3KBP1,
SH3PXD2B, SH3RF1, SH3RF2, SH3TC1, SH3YL1, SHANK1, SHANK2, SHARPIN, SHB, SHBG, SHC1, SHC3, SHC4, SHCBP1, SHFL, SHISA5, SHISA9, SHKBP1, SHLD1, SHLD2, SHLD3, SHMT1, SHMT2, SHOC2, SHPK,
SHPRH, SHQ1, SHROOM3, SHTN1, SIAH2, SIDT1, SIDT2, SIGIRR, SIGLEC6, SIGMAR1, SIK2, SIK3, SIKE1, SIL1, SIM2, SIN3A, SIN3B, SINHCAF, SIPA1, SIPA1L1, SIPA1L3, SIRAL1, SIRAL2, SIRT1, SIRT2,
SIRT3, SIRT4, SIRT5, SIRT6, SIRT7, SIT1, SIVA1, SIX2, SIX4, SIX5, SKA1, SKA2, SKA3, SKAP2, SKI, SKIC2, SKIC3, SKIC8, SKIDA1, SKIL, SKP1, SKP2, SLAIN2, SLAMF8, SLBP,
SLC10A3, SLC10A7, SLC11A2, SLC12A1, SLC12A2, SLC12A4, SLC12A5, SLC12A6, SLC12A7, SLC12A9, SLC13A3, SLC14A1, SLC14A2, SLC15A2, SLC15A4, SLC16A1, SLC16A10, SLC16A11, SLC16A13, SLC16A3, SLC16A5, SLC16A6, SLC16A7, SLC17A2, SLC17A5

Transcription factor: MNT (MAX network transcriptional repressor)
